Phenotype: Abnormal vaginal bleeding
Species: Homo sapiens
Database: Human Phenotype Ontology gene annotations
Description: Abnormal vaginal bleeding occurs between menstrual periods, after sex, or after menopause. Menstrual periods that are heavier or last longer than usual or last more than seven days also are considered abnormal.
Identifier: HP:0034263
Parent terms: is a Abnormal bleeding; is a Abnormal vaginal physiology

Genes with this phenotype in their diseases (2):
- FCGR2C (Fc gamma receptor IIc (gene/pseudogene)): Immune thrombocytopenia (ORPHA:3002, occasional)
- GGCX (gamma-glutamyl carboxylase): body skin hyperlaxity due to vitamin K-dependent coagulation factor deficiency (OMIM:610842, 1/1)
